AMMECR1
Homo sapiens, Harmonizome dataset InterPro Predicted Protein Domain Annotations

Alport syndrome, mental retardation, midface hypoplasia and elliptocytosis chromosomal region gene 1. The exact function of this gene is not known, however, submicroscopic deletion of the X chromosome including this gene, COL4A5, and FACL4 genes, result in a contiguous gene deletion syndrome, the AMME complex (Alport syndrome, mental retardation, midface hypoplasia, and elliptocytosis). Alternatively spliced transcript variants encoding different isoforms have been found for this gene. [provided by RefSeq, Jan 2010] (NCBI Entrez Gene Database, 9949)

Link: https://www.ebi.ac.uk/interpro/entry/IPR023473
Set type: protein domain
Association: protein-protein domain associations by sequence similarity to domain signatures
Measurement: association by computational motif search

Genes (2):
- AMMECR1 (AMMECR nuclear protein 1)
- AMMECR1L (AMMECR1 like)
